Organism: Rattus norvegicus
Source: Gene Ontology annotations
Aspect: biological process
Evidence codes: IBA biological aspect of ancestor; IEA electronic annotation; ISO sequence orthology; ISS sequence or structural similarity

Genes annotated directly (4):
- Camk2a (calcium/calmodulin-dependent protein kinase II alpha): acts upstream of or within, ISO | involved in, ISS
- Them4 (thioesterase superfamily member 4): involved in, ISS; IBA; ISO
- Naif1 (nuclear apoptosis inducing factor 1): involved in, IEA; ISO
- Ppm1k (protein phosphatase, Mg2+/Mn2+ dependent, 1K): involved in, IEA; ISO

Genes annotated directly: acts upstream of or within, ISO (4):
Bax Bid Mtch2 Tp53

Further genes annotated to more specific terms (19):
- Acaa2 (acetyl-CoA acyltransferase 2)
- Atf2 (activating transcription factor 2)
- Bcl2l11 (Bcl2-like 11)
- Bloc1s2 (biogenesis of lysosomal organelles complex-1, subunit 2)
- Bnip3 (BCL2 interacting protein 3)
- Eya2 (EYA transcriptional coactivator and phosphatase 2)
- Mir106a (microRNA 106a)
- Mir17 (microRNA 17)
- Mir29a (microRNA 29a)
- Mir29b-3 (microRNA mir-29b-3)
- Mir29b1 (microRNA 29b-1)
- Mir29b2 (microRNA 29b-2)
- Nol3 (nucleolar protein 3)
- Rhot1 (ras homolog family member T1)
- Rhot2 (ras homolog family member T2)
- Rnf135 (ring finger protein 135)
- Slc25a4 (solute carrier family 25 member 4)
- Stpg1 (sperm-tail PG-rich repeat containing 1)
- Vdac2 (voltage-dependent anion channel 2)

GO term: regulation of mitochondrial membrane permeability involved in apoptotic process
Any regulation of mitochondrial membrane permeability that is involved in apoptotic process.
Identifier: GO:1902108
Synonyms: regulation of mitochondrial membrane permeability involved in apoptotic cell death; regulation of mitochondrial membrane permeability involved in apoptotic programmed cell death; regulation of mitochondrial membrane permeability involved in programmed cell death by apoptosis; regulation of transport across mitochondrial membrane involved in apoptotic cell death; regulation of transport across mitochondrial membrane involved in apoptotic process; regulation of transport across mitochondrial membrane involved in apoptotic programmed cell death
Parent terms: is a apoptotic mitochondrial changes; is a regulation of mitochondrial membrane permeability
Child terms with annotated genes: negative regulation of mitochondrial membrane permeability involved in apoptotic process (6); positive regulation of mitochondrial membrane permeability involved in apoptotic process (16)
